# hsa-miR-518d-3p

Organism: Homo sapiens
Source: Harmonizome dataset TargetScan Predicted Conserved microRNA Targets
Set type: microRNA
Association: target gene-microRNA associations predicted using conserved miRNA seed sequences
Measurement: association by computational motif search

Genes (35):
- NSG2 (neuronal vesicle trafficking associated 2)
- TSN (translin)
- ZNF608 (zinc finger protein 608)
- WDR1 (WD repeat domain 1)
- EGR1 (early growth response 1)
- TEAD3 (TEA domain transcription factor 3)
- ZNF282 (zinc finger protein 282)
- MYOD1 (myogenic differentiation 1)
- NACC2 (NACC family member 2)
- TFE3 (transcription factor binding to IGHM enhancer 3)
- RAP1B (RAP1B, member of RAS oncogene family)
- PTPRU (protein tyrosine phosphatase receptor type U)
- CPEB1 (cytoplasmic polyadenylation element binding protein 1)
- WNK1 (WNK lysine deficient protein kinase 1)
- PRICKLE2 (prickle planar cell polarity protein 2)
- OTP (orthopedia homeobox)
- STK4 (serine/threonine kinase 4)
- MTCH2 (mitochondrial carrier 2)
- FAXC (failed axon connections homolog, metaxin like GST domain containing)
- SPATS2L (spermatogenesis associated serine rich 2 like)
- SNN (stannin)
- KCNK12 (potassium two pore domain channel subfamily K member 12)
- TBC1D10B (TBC1 domain family member 10B)
- NFE2L1 (NFE2 like bZIP transcription factor 1)
- HOXA3 (homeobox A3)
- NSD1 (nuclear receptor binding SET domain protein 1)
- HOXC8 (homeobox C8)
- CCNL2 (cyclin L2)
- OTX1 (orthodenticle homeobox 1)
- TFAP2A (transcription factor AP-2 alpha)
- RPS6KA3 (ribosomal protein S6 kinase A3)
- BCL9L (BCL9 like)
- PIP4K2A (phosphatidylinositol-5-phosphate 4-kinase type 2 alpha)
- TGFBR3 (transforming growth factor beta receptor 3)
- HELZ (helicase with zinc finger)

Link: http://www.targetscan.org/cgi-bin/targetscan/vert_70/targetscan.cgi?mirg=hsa-miR-518d-3p
